Organism: Drosophila melanogaster
Source: Gene Ontology annotations
Aspect: biological process
Evidence codes: IBA biological aspect of ancestor; IMP mutant phenotype; ISS sequence or structural similarity

Genes annotated directly (3):
- MTPAP (mitochondrial poly(A) polymerase): involved in, IMP PMID:27176048; IBA
- bsf (bicoid stability factor): involved in, IMP PMID:22022283; IMP PMID:31365523; ISS
- SLIRP1 (SRA stem-loop interacting RNA binding protein 1): involved in, ISS

GO term: mitochondrial mRNA polyadenylation
The enzymatic addition of a sequence of 40-60 adenylyl residues at the 3' end of a eukaryotic mitochondrial mRNA primary transcript. Mitochondria contain both stabilizing and destabilizing poly(A) tails.
Identifier: GO:0097222
Parent terms: is a mitochondrial RNA processing
